Libman-Sacks lesions
Homo sapiens, Human Phenotype Ontology gene annotations

Libman-Sacks valvular lesions are sterile fibrofibrinous vegetations that favor the left-sided heart valves and usually form on the ventricular surface of the mitral valve.

Identifier: HP:0011714
Parent terms: is a Endocarditis

Genes with this phenotype in their diseases (1):
- ADA2 (adenosine deaminase 2): Sneddon syndrome (ORPHA:820, frequent)
